Organism: Homo sapiens
Source: Gene Ontology annotations
Aspect: biological process
Evidence codes: TAS traceable author statement

Genes annotated directly (1):
- TARS2: involved in, TAS PMID:15779907

GO term: mitochondrial threonyl-tRNA aminoacylation
The process of coupling threonine to threonyl-tRNA in a mitochondrion, catalyzed by threonyl-tRNA synthetase. In tRNA aminoacylation, the amino acid is first activated by linkage to AMP and then transferred to either the 2'- or the 3'-hydroxyl group of the 3'-adenosine residue of the tRNA.
Identifier: GO:0070159
Parent terms: is a threonyl-tRNA aminoacylation; is a tRNA aminoacylation for mitochondrial protein translation
